Langerhans cell, Undefined
Mus musculus, CellMarker 2.0

Cell Ontology: CL:0000453
Papers: Network analysis of transcriptomic diversity amongst resident tissue macrophages and dendritic cells in the mouse mononuclear phagocyte system. PLoS biology 2020 (PMID 33031383)
Tissue: Undefined
Condition: normal

Marker genes (2):
- Epcam (epithelial cell adhesion molecule): experiment (PMID 33031383)
- Cd207 (CD207 antigen): experiment (PMID 33031383)
